Suicide, Attempted
Homo sapiens, Enrichr library PhenGenI Association 2021

Set type: genes mapped to variants associated with a trait
Resource: https://www.ncbi.nlm.nih.gov/gap/phegeni

Genes (17):
- B3GALT5 (beta-1,3-galactosyltransferase 5)
- DPP10 (dipeptidyl peptidase like 10)
- EEF1A1P39 (eukaryotic translation elongation factor 1 alpha 1 pseudogene 39)
- FAM110C (family with sequence similarity 110 member C)
- JCAD (junctional cadherin 5 associated)
- KIAA1549L (KIAA1549 like)
- MTL3P (metallothionein-like 3, pseudogene)
- NCAM1 (neural cell adhesion molecule 1)
- PRKCE (protein kinase C epsilon)
- PROM1 (prominin 1)
- RARRES2 (retinoic acid receptor responder 2)
- RPL3P9 (ribosomal protein L3 pseudogene 9)
- SH3YL1 (SH3 and SYLF domain containing 1)
- SORBS1 (sorbin and SH3 domain containing 1)
- THAP12P7 (THAP domain containing 12 pseudogene 7)
- TMEM132C (transmembrane protein 132C)
- TMX3 (thioredoxin related transmembrane protein 3)
